# Dbf4-dependent protein kinase complex

Organism: Candida tropicalis MYA-3404
Source: Gene Ontology annotations
Aspect: cellular component
Evidence codes: IEA electronic annotation

A heterodimeric protein complex required for the activation of DNA replication origins; comprises a catalytic subunit and a regulatory subunit (in Saccharomyces, Cdc7p and Dbf4p, respectively); complexes identified in other species generally contain proteins related to the Saccharomyces proteins.

Genes annotated directly (2):
- DBF4 (protein serine/threonine kinase activating protein): part of, IEA
- CDC7 (serine/threonine protein kinase): part of, IEA

Identifier: GO:0031431
Synonyms: DDK
Parent terms: is a nuclear protein-containing complex; is a serine/threonine protein kinase complex
